# PMC6205963 F1

Organism: Homo sapiens
Source: Enrichr library PFOCR Pathways 2023
Set type: genes read from a pathway figure of a published paper
Resource: https://pfocr.wikipathways.org/

Genes (23):
FGF10, FGF11, FGF12, FGF13, FGF14, FGF17, FGF18, FGF2, FGF20, FGF21, FGF22, FGF23, FGF3, FGF4, FGF6, FGF7, FGF8, FGR, FRS2, GAB2, GRB2, SH3BP4, SHH

Study: PMC6205963
